ketone body biosynthetic process
Aspergillus nidulans FGSC A4, Gene Ontology annotations

The chemical reactions and pathways resulting in the formation of ketone bodies, any one of the three substances: acetoacetate, D-3-hydroxybutyrate (beta-hydroxybutyrate) or acetone. Biosynthesis involves the formation of hydroxymethylglutaryl-CoA, which is cleaved to acetate and acetyl-CoA.

Identifier: GO:0046951
Synonyms: ketogenesis; ketone body anabolism; ketone body biosynthesis; ketone body formation; ketone body synthesis
Parent terms: is a small molecule biosynthetic process; is a fatty acid derivative biosynthetic process
Aspect: biological process
Evidence codes: IBA biological aspect of ancestor

Genes annotated directly (3):
- ANIA_10797 (hydroxymethylglutaryl-CoA lyase): involved in, IBA
- ANIA_09131 (hydroxymethylglutaryl-CoA lyase): involved in, IBA
- ANIA_05273 (protein hlyA): involved in, IBA
